Organism: Bos taurus
Source: Gene Ontology annotations
Aspect: biological process
Evidence codes: IEA electronic annotation

Genes annotated directly (3):
- SCIN (scinderin): involved in, IEA
- GSN (gelsolin): involved in, IEA
- WHAMM (WASP homolog associated with actin, golgi membranes and microtubules): involved in, IEA

Further genes annotated to more specific terms (5):
- CYFIP1 (cytoplasmic FMR1 interacting protein 1)
- NCKAP1 (NCK associated protein 1)
- WASF1 (WASP family member 1)
- WASF2 (WASP family member 2)
- WASF3 (WASP family member 3)

GO term: positive regulation of actin nucleation
Any process that activates or increases the frequency, rate or extent of actin nucleation, the initial step in the formation of an actin filament in which actin monomers combine to form a new filament.
Identifier: GO:0051127
Synonyms: up regulation of actin nucleation; up-regulation of actin nucleation; upregulation of actin nucleation
Parent terms: is a regulation of actin nucleation; is a positive regulation of cytoskeleton organization; is a positive regulation of supramolecular fiber organization
Regulates: positively regulates actin nucleation
Child terms with annotated genes: positive regulation of Arp2/3 complex-mediated actin nucleation (5)
